Gene list: ectoderm development (GO:0007398)
Species: Drosophila melanogaster
Database: FlyEnrichr library GO Biological Process GeneRIF
Set type: genes linked to the term through PubMed papers that mention both

Genes (12):
- BEAF-32 (Boundary element-associated factor of 32kD)
- brk (brinker)
- bsk (basket)
- dpp (decapentaplegic)
- Egfr (Epidermal growth factor receptor)
- Mad (Mothers against dpp)
- Mmp1 (Matrix metalloproteinase 1)
- Mmp2 (Matrix metalloproteinase 2)
- PGRP-LF (Peptidoglycan recognition protein LF)
- scaf (scarface)
- zen (zerknullt)
- zld (zelda)
